Relations of Homo sapiens CAPN7 in MSigDB transcription factor motif sets, through Pathway Commons

CAPN7 has its expression controlled by NRF1; SP1; VSX1.